Organism: Homo sapiens
Source: Probes & Drugs

Targets (7):
- ADRA1B (adrenoceptor alpha 1B): biochemical pActivity 7.33
- ADRA1A (adrenoceptor alpha 1A): biochemical pActivity 7.33
- KCNH2 (potassium voltage-gated channel subfamily H member 2): biochemical pActivity 6.54; cellular pActivity 6.54
- HTR2A (5-hydroxytryptamine receptor 2A): cellular pActivity 7.7
- HTR2C (5-hydroxytryptamine receptor 2C): cellular pActivity 5.7
- DRD2 (dopamine receptor D2): cellular pActivity 5.8
- ADRA1D (adrenoceptor alpha 1D): biochemical pActivity 7.33

Compound: PD180765
